Organism: Mus musculus
Source: miEAA, miRTarBase mature

microRNAs (20):
- mmu-let-7b-5p
- mmu-miR-149-5p
- mmu-miR-181a-5p
- mmu-miR-27a-3p
- mmu-miR-27b-3p
- mmu-miR-30e-5p
- mmu-miR-329-3p
- mmu-miR-362-3p
- mmu-miR-466d-5p
- mmu-miR-466f-3p
- mmu-miR-466i-3p
- mmu-miR-466i-5p
- mmu-miR-466k
- mmu-miR-466l-5p
- mmu-miR-466m-3p
- mmu-miR-466o-3p
- mmu-miR-672-5p
- mmu-miR-673-5p
- mmu-miR-694
- mmu-miR-872-5p

microRNA set: Epha4
